Disease: mirror movements 1
Species: Xenopus laevis
Database: Alliance of Genome Resources disease annotations
Description: A congenital mirror movement disorder characterized by mirror movements and/or agenesis of the corpus callosum that has material basis in heterozygous mutation in the DCC gene on chromosome 18q21, with incomplete penetrance.
Identifier: DOID:0070636
Synonyms: BIMANUAL SYNERGIA; congenital mirror movements; DEVELOPMENTAL SPLIT BRAIN SYNDROME; MIRROR MOVEMENTS 1 AND/OR AGENESIS OF THE CORPUS CALLOSUM; MRMV1
Parent terms: is a autosomal dominant disease; is a congenital mirror movement disorder; is a Dyskinesias
Evidence codes: IEA electronic annotation

Associated genes (2):
- dcc.L (DCC netrin 1 receptor L homeolog): implicated via orthology, IEA based on DCC (Hsa)
- dcc.S (DCC netrin 1 receptor S homeolog): implicated via orthology, IEA based on DCC (Hsa)
